oculocerebrorenal syndrome
Homo sapiens, DISEASES (Jensen lab), knowledge channel; confidence from 1 to 5

A syndrome that has material basis in mutation in the OCRL gene on chromosome Xq26 and that is characterized by hydrophthalmia, cataract, mental retardation, vitamin D-resistant rickets, amino aciduria, and reduced ammonia production by the kidney.

Identifier: DOID:1056
Synonyms: cerebro oculo renal syndrome; cerebrooculorenal syndrome; Lowe Bickel syndrome; Lowe disease; Lowe oculocerebrorenal syndrome; Lowe syndrome
Parent terms: is a X-linked recessive disease; is a syndrome; is a renal tubular transport disease; is a Metabolic Brain Diseases, Inborn; is a Amino Acid Transport Disorders, Inborn; is a Multiple Abnormalities

Genes annotated directly (1):
- OCRL (OCRL inositol polyphosphate-5-phosphatase): confidence 5, MedlinePlus
